microRNA set: ultradian rhythm (GO:0007624)
Species: Mus musculus
Database: miEAA, GO Annotations indirect mature

microRNAs (1):
mmu-miR-450b-5p
